Organism: Homo sapiens
Source: ChEA3 tissue library, lymphatic
Content: genes co-expressed with the factor in samples of this tissue

Co-expressed genes (300):
CDH13 HOXD9 BMX DNAJB4 ERG PRRG1 ECSCR LRCH2 CNN3 LEPR NXN CNTNAP3B ZNF521 DIPK2B KCTD12 NYAP1 SLC30A3 TBX1 PCDHGB7 FBXL7 SEMA3A CDH5 APP CAV2 KLHL4
SCNN1B WWTR1 ELAPOR2 AC009336.19 RHOJ CTDSPL CRIM1 MYZAP ALDH1A1 EFNB2 JCAD NRARP ANGPT2 GNG11 PECAM1 PRXL2A SHE FLRT2 BMP6 PDIA5 CD9 RUNX1T1 NUAK1 GNG12 HCRTR1
PLSCR4 LDB2 MYCT1 UACA TFPI PROX1 THSD1 NUDT4 TM4SF18 EXOC6 FABP5 CLEC14A EFEMP1 MID1 EMCN SGIP1 MSANTD3 COLEC12 PURG FKBP9 TM4SF1 CCDC149 PRCP TNFRSF11A TSPAN12
RP11-748H22.1 NRG3 TBX18 CDK2AP1 TJP1 NID1 TGFB2 NDRG4 C8orf48 ST6GALNAC3 CFAP58 SMAD9 ITGA6 CAVIN2 CPNE2 RP11-322E11.6 SEPTIN10 SH3BGRL2 LIMS1 ARMCX1 NALCN HOXD1 SH3D19 TSPAN5 TUBB6
ANXA2 MANSC1 GPRC5B DOCK9 BMP4 PCDHGA11 PTPN14 LAMA4 CAV1 HOXD8 MFAP3L AK5 TLL1 NECTIN3 VAMP3 LRP6 ARAP3 PGAP4 NFIB TSPAN18 ARHGAP21 LYPD6 TGFBR2 FGD5 SKIDA1
MID2 ARHGAP29 TMX2P1 SCN5A EDN1 RNF148 OTOF ID3 P4HA3 TGFA CALU KIF1C TEAD2 MET PCDHGA2 RP11-382A20.3 MARCKS GLRB TXNDC5 TIPE3 GIMAP8 LRRC1 PCDHGA9 TMEFF1 HTR1B
TCF15 VKORC1L1 TEK MPDZ NHSL1 RP11-419L20.2 FAT4 ACE ANO2 GCOM1 CNTNAP3 PPFIBP1 RASSF8 C1orf115 S100A16 APLP2 PALMD AC112198.1 ADGRL4 VN1R110P RNF152 YES1 MYH10 CMKLR2 FZD6
FAM171B AC005251.3 RPS6KA2 CARD6 GJA1 TULP3 ZSWIM5 FABP5P7 JAG1 ACVRL1 RBMS2 SPNS2 PLS3 SULT1C4 BACE2 KDR ADAMTS18 BTBD3 ASAP2 AFAP1L1 NRP2 LATS2 GALNT18 B3GLCT ARL15
BST1 USP13 PIR VWFP1 MAP7D3 A4GALT NALF1 AWAT2 CASP12 EPAS1 ARHGEF37 SORBS2 PARD6G RP11-174O3.1 CYB5R3 TUBB2BP1 WWC2 CAVIN1 CIMAP1D FZD9 RPL5P24 EHD2 NTAN1 THSD7A MFAP2
RAB11A DPY19L1 PTGFRN CABLES1 SNCA TMEM88 FAM171A1 DDAH1 ARSJ PLAAT3 ZFYVE9 PKHD1L1 RP11-101E5.7 PREX2 TANC1 CGNL1 NOVA2 COL4A1 NOX4 C17orf58 RP11-445P17.5 STK38L C2CD4C RP5-972B16.2 IL6ST
LRP5 EPHB4 RP11-386G11.11 ANO10 BTBD10 RAI14 SOX18 LAYN BCAR1 ULBP3 BMPR2 TSPAN9 EDNRB PTTG1IP SMCO3 ART4 YWHAH FUCA1P1 AKAP12 DLL4 NHSL2 PXDN FZD4 KIF17 TFF3
GJA4 PPIC SHISA4 CACNG6 CADPS2 HHIP FABP4 KLHL3 GCNT2P1 CTNNA1 FOXC2 PTPRE WFS1 REEP1 AFAP1 AB019441.29 PDGFB ID1 PODXL ANXA5 EOGT RBM17P2 KCNIP1 CTTN CDC42BPA

Transcription factor: HOXD10 (homeobox D10)
